# carbamoyl phosphate biosynthetic process

Organism: Bos taurus
Source: Gene Ontology annotations
Aspect: biological process
Evidence codes: IEA electronic annotation

The chemical reactions and pathways resulting in the formation of carbamoyl phosphate, an intermediate in the urea cycle and other nitrogen compound metabolic pathways.

Genes annotated directly (1):
- CPS1 (carbamoyl-phosphate synthase 1): involved in, IEA

Identifier: GO:0070409
Synonyms: carbamoyl phosphate anabolism; carbamoyl phosphate biosynthesis; carbamoyl phosphate formation; carbamoyl phosphate synthesis; carbamyl phosphate biosynthetic process
Parent terms: is a carbamoyl phosphate metabolic process; is a organophosphate biosynthetic process
